Organism: Homo sapiens
Source: Harmonizome dataset GeneSigDB Published Gene Signatures
Set type: PubMedID
Association: gene-PubMedID associations by PubMedID of publication reporting gene signature
Measurement: association by data aggregation

Genes (47):
- BACH2 (BACH transcriptional regulator 2)
- CILK1 (ciliogenesis associated kinase 1)
- NEK6 (NIMA related kinase 6)
- CD38 (CD38 molecule)
- SAMD12 (sterile alpha motif domain containing 12)
- PKHD1L1 (PKHD1 like 1)
- PRKCD (protein kinase C delta)
- SERPINA9 (serpin family A member 9)
- GCNT1 (glucosaminyl (N-acetyl) transferase 1)
- POLB (DNA polymerase beta)
- KCNN3 (potassium calcium-activated channel subfamily N member 3)
- PIK3CG (phosphatidylinositol-4,5-bisphosphate 3-kinase catalytic subunit gamma)
- SPINK2 (serine peptidase inhibitor Kazal type 2)
- GNG7 (G protein subunit gamma 7)
- WIPF1 (WAS/WASL interacting protein family member 1)
- LMO2 (LIM domain only 2)
- CCNH (cyclin H)
- IRS1 (insulin receptor substrate 1)
- MYBL1 (MYB proto-oncogene like 1)
- GCSAM (germinal center associated signaling and motility)
- RGS13 (regulator of G protein signaling 13)
- BMP7 (bone morphogenetic protein 7)
- FAM3C (FAM3 metabolism regulating signaling molecule C)
- CSTB (cystatin B)
- DNMT1 (DNA methyltransferase 1)
- PCDHGC3 (protocadherin gamma subfamily C, 3)
- TTC9 (tetratricopeptide repeat domain 9)
- BCL6 (BCL6 transcription repressor)
- ALOX5 (arachidonate 5-lipoxygenase)
- CD86 (CD86 molecule)
- PTK2 (protein tyrosine kinase 2)
- DGKQ (diacylglycerol kinase theta)
- CD22 (CD22 molecule)
- ITPKB (inositol-trisphosphate 3-kinase B)
- OGG1 (8-oxoguanine DNA glycosylase)
- MAP4K3 (mitogen-activated protein kinase kinase kinase kinase 3)
- RAD50 (RAD50 double strand break repair protein)
- RASGEF1B (RasGEF domain family member 1B)
- USP34 (ubiquitin specific peptidase 34)
- PRKACB (protein kinase cAMP-activated catalytic subunit beta)
- CSNK1G2 (casein kinase 1 gamma 2)
- IRAG2 (inositol 1,4,5-triphosphate receptor associated 2)
- ABR (ABR activator of RhoGEF and GTPase)
- VPREB3 (V-set pre-B cell surrogate light chain 3)
- USP30 (ubiquitin specific peptidase 30)
- DENND3 (DENN domain containing 3)
- VCL (vinculin)

Gene set: 19377508-SuppTable3
Study: PMID:19377508
Link: http://genesigdb.org/genesigdb/signaturedetail.jsp?signatureId=19377508-SuppTable3
